# Macrophage, Uterus

Organism: Mus musculus
Source: CellMarker 2.0
Tissue: Uterus
Condition: normal

Marker genes (2):
- Ptprc (protein tyrosine phosphatase receptor type C): experiment (PMID 35123575)
- Adgre1 (adhesion G protein-coupled receptor E1): experiment (PMID 35123575)

Cell Ontology: CL:0000235
Papers: Single-cell analysis of mouse uterus at the invasion phase of embryo implantation. Cell & bioscience 2022 (PMID 35123575)
